# AbrB – Transition State iModulon

Organism: Bacillus subtilis 168
Source: iModulonDB, dataset nicolas
Method: independent component analysis of an RNA expression compendium
Expression variance explained: 1.60%

Member genes:
- abrB (BSU_00370): transcriptional regulator [Transcription]
- S77 (new_213878_213940): 5'UTR of skfA
- skfA (BSU_01910): spore killing factor
- skfB (BSU_01920): AdoMet radical sactisynthase
- skfC (BSU_01935): unknown
- skfE (BSU_01950): [SW|ABC transporter] (binding protein) [Defense mechanisms]
- skfF (BSU_01960): ABC transporter (permease) [Function unknown]
- skfG (BSU_01970): unknown [Energy production and conversion]
- skfH (BSU_01980): unknown [Energy production and conversion]
- S78 (new_220033_220103): 3'UTR of skfH
- ybdN (BSU_02040): unknown [Function unknown]
- lip (BSU_02700): extracellular lipase [Function unknown]
- S100 (new_292874_293464): intergenic region
- S182 (new_567551_567661): 5'UTR of ydeH
- S254 (new_820648_820823): independent transcript
- yfmG (BSU_07480): unknown [Function unknown]
- S256 (new_822331_822824): intergenic region
- S561 (new_1599179_1599282): 5'UTR of bpr
- S612 (new_1780399_1780532): independent transcript
- S808 (new_2265144_2265224_c): 3'UTR of bdbB
- bdbB (BSU_21440): thiol-disulfide oxidoreductase
- yolJ (BSU_21450): sublancin S-glycosyltransferase [Cell wall/membrane/envelope biogenesis]
- bdbA (BSU_21460): thiol-disulfide oxidoreductase
- sunT (BSU_21470): [[protein|1A6D90298D039FFFD977B2534952BA5E32B3530F|sublancin]] 168 lantibiotic [SW|ABC transporter] [Defense mechanisms]
- sunA (BSU_21480): sublancin 168 antimicrobial precursor peptide
- pftB (BSU_28900): pyruvate transporter [Cell wall/membrane/envelope biogenesis]
- pftA (BSU_28910): pyruvate transporter [Function unknown]
- S1141 (new_3046584_3046684_c): 5'UTR of aroA
- S1190 (new_3208192_3208279_c): intergenic region
- tlpA (BSU_31250): methyl-accepting chemotaxis protein
- S1293 (new_3464210_3464288): 5'UTR of sdpA
- sdpA (BSU_33750): unknown
- sdpB (BSU_33760): unknown
- S1533 (new_4094722_4095322_c): 3'UTR of yxbD
- yxbD (BSU_39870): unknown [Transcription]
- yxbC (BSU_39880): unknown [Function unknown]
- S1534 (new_4096991_4097415): independent transcript
- yxbB (BSU_39890): putative S-adenosyl-L-methionine-dependent methyltransferase
- yxbA (BSU_39900): putative D-aspartate ligase [Function unknown]
- yxnB (BSU_39910): unknown
- asnH (BSU_39920): asparagine synthase (glutamine-hydrolysing) [Amino acid transport and metabolism]
- yxaM (BSU_39930): unknown [Intracellular trafficking and secretion]
- yydJ (BSU_40140): [SW|ABC transporter], permease [Function unknown]
- yydI (BSU_40150): [SW|ABC transporter], ATP-binding protein [Inorganic ion transport and metabolism]
- S1543 (new_4125593_4125741_c): intergenic region
- yydH (BSU_40160): membrane protease [Post-translational modification, protein turnover, and chaperones]
- yydG (BSU_40170): radical SAM epimerase
- yydF (BSU_40180): secreted peptide

Regulator: AbrB
Function: Various transition state roles: spore killing, antibiotic resistance, toxin production, metabolism, protein modification, and unknown proteins.
Category: Lifestyles
Overlap with the known regulon: precision 83%, recall 11%
